Organism: Homo sapiens
Source: miEAA, GO Annotations indirect mature

microRNAs (61):
- hsa-miR-3934-5p
- hsa-miR-4701-5p
- hsa-miR-6790-3p
- hsa-miR-640
- hsa-miR-6860
- hsa-miR-6787-3p
- hsa-miR-939-3p
- hsa-miR-5586-3p
- hsa-miR-4325
- hsa-miR-4755-3p
- hsa-miR-766-3p
- hsa-miR-6512-3p
- hsa-miR-3155a
- hsa-miR-32-5p
- hsa-miR-203b-3p
- hsa-miR-7703
- hsa-miR-378a-5p
- hsa-miR-4435
- hsa-miR-6821-3p
- hsa-miR-4635
- hsa-miR-661
- hsa-miR-588
- hsa-miR-3187-3p
- hsa-miR-508-5p
- hsa-miR-6764-5p
- hsa-miR-125a-3p
- hsa-miR-7158-3p
- hsa-miR-5189-5p
- hsa-miR-6829-3p
- hsa-miR-1915-3p
- hsa-miR-8086
- hsa-miR-6840-3p
- hsa-miR-6791-3p
- hsa-miR-6736-3p
- hsa-miR-5001-3p
- hsa-miR-363-3p
- hsa-miR-367-3p
- hsa-miR-548s
- hsa-miR-1304-3p
- hsa-miR-3157-5p
- hsa-miR-6778-3p
- hsa-miR-612
- hsa-miR-6720-5p
- hsa-miR-92b-3p
- hsa-miR-4772-3p
- hsa-miR-92a-3p
- hsa-miR-5571-5p
- hsa-miR-3155b
- hsa-miR-1285-3p
- hsa-miR-1228-3p
- hsa-miR-4680-5p
- hsa-miR-4726-3p
- hsa-miR-3187-5p
- hsa-miR-764
- hsa-miR-145-5p
- hsa-miR-6890-3p
- hsa-miR-6836-3p
- hsa-miR-196a-3p
- hsa-miR-25-3p
- hsa-miR-484
- hsa-miR-6849-3p

microRNA set: positive regulation of interleukin-15 production (GO:0032738)
